aryl-alcohol dehydrogenase (NADP+) activity
Homo sapiens, Gene Ontology annotations

Catalysis of the reaction: an aromatic alcohol + NADP+ = an aromatic aldehyde + NADPH.

Identifier: GO:0047681
Parent terms: is a oxidoreductase activity, acting on the CH-OH group of donors, NAD or NADP as acceptor
Aspect: molecular function
Evidence codes: IEA electronic annotation

Genes annotated directly (2):
- AKR1A1 (aldo-keto reductase family 1 member A1): enables, IEA
- AKR1B1 (aldo-keto reductase family 1 member B): enables, IEA
